Gene set: Cone-Shaped Epiphysis
Species: Homo sapiens
Database: Harmonizome dataset DisGeNET Gene-Phenotype Associations
Description: Cone-shaped epiphyses (also known as coned epiphyses) are epiphyses that invaginate into cupped metaphyses. That is, the epiphysis has a cone-shaped distal extension resulting from increased growth of the central portion of the epiphysis relative to its periphery. (Human Phenotype Ontology, HP_0010579)
Link: https://www.disgenet.org/browser/0/1/0/C1846157
Set type: phenotype
Association: gene-phenotype associations curated from genetic association studies
Measurement: genetic association by data aggregation from genome-wide association and other genetic association studies

Genes (63):
ATR, ATRIP, BGN, BMPR1B, CENPE, CEP120, CEP152, CEP164, CEP290, COG4, COL2A1, CPAP, CSPP1, DYM, DYNC2H1, DYNC2I1, DYNC2I2, DYNC2LI1, EIF2AK3, EVC, EVC2, EXT1, FBN1, FGF9, FGFR3,
FLNA, GDF5, GPX4, IFT140, IFT172, IFT52, IFT54, IFT80, IHH, INVS, IQCB1, KIAA0586, KIF15, MAP3K7, NEK1, NOG, NPHP1, NPHP3, NPHP4, NPR2, NSMCE2, OFD1, PCNT, PDE4D, PLK4,
POC1A, PRKAR1A, RBBP8, RUNX2, SDCCAG8, SHOX, SMAD4, SRCAP, TRAIP, TRIP11, TRPS1, TTC21B, WDR19
